Organism: Homo sapiens
Source: miEAA, miRPathDB WikiPathways mature

microRNAs (45):
- hsa-miR-1-3p
- hsa-miR-1245b-5p
- hsa-miR-1246
- hsa-miR-126-3p
- hsa-miR-139-5p
- hsa-miR-142-3p
- hsa-miR-146a-5p
- hsa-miR-15a-5p
- hsa-miR-191-3p
- hsa-miR-196b-5p
- hsa-miR-200c-3p
- hsa-miR-203a-3p
- hsa-miR-204-5p
- hsa-miR-30a-3p
- hsa-miR-3142
- hsa-miR-3157-3p
- hsa-miR-331-3p
- hsa-miR-33b-5p
- hsa-miR-410-3p
- hsa-miR-4328
- hsa-miR-4464
- hsa-miR-451a
- hsa-miR-4540
- hsa-miR-4688
- hsa-miR-4748
- hsa-miR-4783-5p
- hsa-miR-490-5p
- hsa-miR-493-3p
- hsa-miR-494-3p
- hsa-miR-5087
- hsa-miR-525-3p
- hsa-miR-5590-5p
- hsa-miR-597-3p
- hsa-miR-598-3p
- hsa-miR-6731-3p
- hsa-miR-6743-5p
- hsa-miR-6753-3p
- hsa-miR-6816-3p
- hsa-miR-6838-3p
- hsa-miR-6854-3p
- hsa-miR-6886-3p
- hsa-miR-7-5p
- hsa-miR-874-3p
- hsa-miR-938
- hsa-miR-96-5p

microRNA set: Myometrial Relaxation and Contraction Pathways
